Adamantinous Craniopharyngioma
Homo sapiens, Harmonizome dataset DisGeNET Gene-Disease Associations

Link: https://www.disgenet.org/browser/0/1/0/C0431129
Set type: disease
Association: gene-disease associations curated from genetic association studies
Measurement: genetic association by data aggregation from genome-wide association and other genetic association studies

Genes (46):
AHSG, ANXA2, AXIN2, BMP2, BMP4, BRAF, CD274, CD44, CEL, CFTR, COL6A3, CP, CTNNB1, CXCL1, CXCL12, CXCR4, CYP2E1, EGFR, EPHB2, FAS, FGF2, FXN, GH1, IDO1, IGF1,
IL10, IL13, IL1A, IL4, IL6, ISCU, LYRM4, MAP2K7, MAPK1, MBD2, MIB1, MKI67, NDUFAB1, NFS1, NKX2-1, PDCD1, POSTN, PROM1, SERPINA3, SOX2, SPINK1
